GO term: male genitalia development
Species: Rattus norvegicus
Database: Gene Ontology annotations
Description: The process whose specific outcome is the progression of the male genitalia over time, from its formation to the mature structure.
Identifier: GO:0030539
Synonyms: male genital development
Parent terms: is a genitalia development; is a reproductive system development; part of male sex differentiation
Child terms with annotated genes: male genitalia morphogenesis (5)
Aspect: biological process
Evidence codes: IEA electronic annotation; IEP expression pattern; ISO sequence orthology; ISS sequence or structural similarity; TAS traceable author statement

Genes annotated directly (7):
- Rasa1 (RAS p21 protein activator 1): involved in, IEP PMID:20933506
- Ror2 (receptor tyrosine kinase-like orphan receptor 2): involved in, IEP PMID:23895974
- Shh (sonic hedgehog signaling molecule): acts upstream of or within, ISO | involved in, ISS
- Srd5a1 (steroid 5 alpha-reductase 1): involved in, IEP PMID:9142501; IEA
- Srd5a2 (steroid 5 alpha-reductase 2): acts upstream of or within, ISO | involved in, TAS PMID:1527072; IEP PMID:9142501; IEA
- Tbx3 (T-box transcription factor 3): involved in, ISS; IEA; ISO
- Wt1 (WT1 transcription factor): involved in, ISS; ISO

Genes annotated directly: acts upstream of or within, ISO (14):
- Asb1 (ankyrin repeat and SOCS box-containing 1)
- Bmp5 (bone morphogenetic protein 5)
- Bmp6 (bone morphogenetic protein 6)
- Ctnnb1 (catenin beta 1)
- Dhcr24 (24-dehydrocholesterol reductase)
- Fgf8 (fibroblast growth factor 8)
- Greb1l (GREB1 like retinoic acid receptor coactivator)
- Hoxa13 (homeo box A13)
- Hoxd13 (homeo box D13)
- Lgr4 (leucine-rich repeat-containing G protein-coupled receptor 4)
- Pdgfra (platelet derived growth factor receptor alpha)
- Sox2 (SRY-box transcription factor 2)
- Tex15 (testis expressed 15, meiosis and synapsis associated)
- Wnt9b (Wnt family member 9B)

Further genes annotated to more specific terms (4):
Klhl10, Ar, Sycp2, Fgf10
